Organism: Homo sapiens
Source: Harmonizome dataset GO Biological Process Annotations 2023
Set type: biological process
Association: gene-biological process associations from curated gene annotations
Measurement: association by literature curation

Genes (20):
AGRN DNAJA3 DVL1 FLNA ITGA4 ITGAL ITGB1BP1 ITGB2 ITGB7 LRP4 MADCAM1 MAGI2 MUSK NLGN1 NRXN1 NRXN2 PICK1 PIGR PTN THY1

Gene list: receptor clustering
The receptor metabolic process that results in grouping of a set of receptors at a cellular location, often to amplify the sensitivity of a signaling response. (Gene Ontology, GO_0043113)
Link: http://amigo.geneontology.org/amigo/term/GO_0043113
